iModulon: Unchar-8 iModulon
Species: Bradyrhizobium diazoefficiens USDA 110
Database: iModulonDB, dataset modulome
Regulator: Unchar
Function: Unknown
Category: Uncharacterized
Method: independent component analysis of an RNA expression compendium
Expression variance explained: 0.07%

Member genes:
- blr7327
- bll3228
- blr1731
- bll1674
- bll6389
- bsl5490
- bll0415
- bll1780
- blr2089
- bsl1708
- blr1950
- bll4173
- blr7250
- bsr6286
- bll6406
- blr8090
- bll8166
- bsr7390
- bll5004
- blr3729
- bll4617
- bsr6111
- bsl2266
- bll6414
- blr7502
- blr4469
- bsl7372
- bsr6295
- blr5450
- blr3670
- bsl2015
- bll4010
- bsl4622
- bsr8052
- blr2721
- blr6991
- bll3463
- blr7500
- bsr1695
- bsl4610
- blr4630
- bsl2245
- blr5120
- bll2661
- bsr8214
- blr3491
- bll6385
- blr2475
- bll6326
- bsr4258
- bll6549
- bll4429
- blr7301
